Organism: Rattus norvegicus
Source: MSigDB C2, Enrichment Map gene sets
Note: members projected from human orthologs

Genes (11):
- Cd2 (Cd2 molecule)
- Cd247 (Cd247 molecule)
- Cd34 (CD34 molecule)
- Cd3d (CD3 delta subunit of T-cell receptor complex)
- Cd3e (CD3 epsilon subunit of T-cell receptor complex)
- Cd3g (CD3 gamma subunit of T-cell receptor complex)
- Cd4 (Cd4 molecule)
- Cd8a (CD8 subunit alpha)
- Il17a (interleukin 17A)
- Il6 (interleukin 6)
- Kitlg (KIT ligand)

Pathway: BIOCARTA_IL17_PATHWAY
